Clouston syndrome
Xenopus tropicalis, Alliance of Genome Resources disease annotations

An ectodermal dysplasia that is characterized by abnormalities of the hair, nails, and skin, with the teeth and sweat glands being unaffected and that has material basis in heterozygous mutation in the GJB6 gene, which encodes connexin-30, on chromosome 13q12.

Identifier: DOID:14693
Synonyms: autosomal dominant hidrotic ectodermal dysplasia; Clouston's hidrotic ectodermal dysplasia; Clouston's syndrome; Clouston Hidrotic Ectodermal Dysplasia; ECTD2; ECTODERMAL DYSPLASIA 2, CLOUSTON TYPE
Parent terms: is a autosomal dominant disease; is a ectodermal dysplasia
Evidence codes: IEA electronic annotation

Associated genes (1):
- gjb2 (gap junction protein beta 2): implicated via orthology, IEA based on GJB6 (Hsa), Gjb6 (Mmu)
